cortical cytoskeleton organization
Homo sapiens, Harmonizome dataset GO Biological Process Annotations

A process that is carried out at the cellular level which results in the assembly, arrangement of constituent parts, or disassembly of cytoskeletal structures in the cell cortex, i.e. just beneath the plasma membrane. (Gene Ontology, GO_0030865)

Link: http://amigo.geneontology.org/amigo/term/GO:0030865
Set type: biological process
Association: gene-biological process associations from curated gene annotations
Measurement: association by literature curation

Genes (22):
- ARF6 (ARF GTPase 6)
- CALR (calreticulin)
- CAVIN3 (caveolae associated protein 3)
- CDK5 (cyclin dependent kinase 5)
- DLG1 (discs large MAGUK scaffold protein 1)
- EHD2 (EH domain containing 2)
- EPB41 (erythrocyte membrane protein band 4.1)
- EPB41L1 (erythrocyte membrane protein band 4.1 like 1)
- EPB41L2 (erythrocyte membrane protein band 4.1 like 2)
- EPB41L3 (erythrocyte membrane protein band 4.1 like 3)
- FMNL1 (formin like 1)
- FMNL2 (formin like 2)
- LLGL1 (LLGL scribble cell polarity complex component 1)
- NCKAP1L (NCK associated protein 1 like)
- NLGN1 (neuroligin 1)
- PLEK (pleckstrin)
- PPP2R3C (protein phosphatase 2 regulatory subunit B''gamma)
- RAB13 (RAB13, member RAS oncogene family)
- RHOQ (ras homolog family member Q)
- STRIP1 (striatin interacting protein 1)
- TLN1 (talin 1)
- TRPV4 (transient receptor potential cation channel subfamily V member 4)
